Organism: Danio rerio
Source: ZFIN single-gene phenotypes, by affected structure or process
Aspect: biological process

Genes whose perturbation gives this phenotype (1):
- atp7a (ATPase copper transporting alpha): (process quality) atp7a<gw71/gw71> ZDB-PUB-180606-2

Phenotype: norepinephrine biosynthetic process
The chemical reactions and pathways resulting in the formation of norepinephrine, a hormone secreted by the adrenal medulla, and a neurotransmitter in the sympathetic peripheral nervous system and in some tracts in the central nervous system. It is also the demethylated biosynthetic precursor of epinephrine.
Identifier: GO:0042421
Synonyms: levarterenol biosynthesis; levarterenol biosynthetic process; noradrenaline biosynthesis; noradrenaline biosynthetic process; norepinephrine anabolism; norepinephrine biosynthesis
Parent terms: is a norepinephrine metabolic process; is a catecholamine biosynthetic process
